# mRNA cleavage factor complex

Organism: Mus musculus
Source: miEAA, miRPathDB GO Cellular component mature

microRNAs (1):
mmu-miR-874-3p
